Organism: Mus musculus
Source: Mouse Genome Informatics, Mammalian Phenotype annotations of single-gene genotypes

Genes whose perturbation gives this phenotype (2):
- Zfyve16 (zinc finger, FYVE domain containing 16): Zfyve16<tm2a(KOMP)Wtsi>/Zfyve16<tm2a(KOMP)Wtsi> PMID:29247407
- Mirc11: Mirc11<tm1Rdhl>/Mirc11<tm1Rdhl> PMID:27084569

Phenotype: increased common lymphocyte progenitor cell number
increased number of a progenitor cell committed to the lymphoid lineage
Identifier: MP:0013892
Synonyms: increased CLP number; increased common lymphoid progenitor cell number
Parent terms: is a abnormal common lymphocyte progenitor cell morphology
